# RFA2

Organism: Saccharomyces cerevisiae
Source: YeastEnrichr library PPI Hubs BioGRID 2018
Set type: interaction partners of the named gene

Genes (57):
AHP1 BFR1 BUR2 CAC2 CDC10 CDC13 CMR1 CTF4 DHH1 DMC1 DNA2 DPB11 EST2 GCD11 HHF1 HHF2 HHT1 HHT2 HIR3 HSP12 HTA1 HTA2 HTB1 HTB2 IME2
LCD1 LTE1 MEC1 MGM101 MNL1 MPH1 MSH6 PRI1 PSY3 RAD14 RAD18 RAD51 RAD52 RAD54 RAD57 RAD59 RFA1 RFA2 RFA3 RPC82 RSC8 RTT106 SAE3 SGV1 SPT16
SSB2 TEL1 TIF4631 TLC1 TOM1 VAM6 YKU80
